# RNA stabilization

Organism: Gallus gallus
Source: Gene Ontology annotations
Aspect: biological process
Evidence codes: IEA electronic annotation

Prevention of degradation of RNA molecules.

Genes annotated directly: involved in, IEA (5):
IGF2BP2, METTL3, METTL4, NAF1, PHAX

Further genes annotated to more specific terms (48):
ADARB2 ANGEL2 AXIN2 BOLL CSDE1 DAZL DHX36 DKC1 DND1 E2F1 EIF4ENIF1 ELAVL4 FAM46B FAM46C FAM46D FAM76B GDNF HNRNPA0 HNRNPD HNRNPU IGF2BP1 IGF2BP3 IKBKE LARP1 LARP1B
LOC769510 MAPKAPK2 MEIOC MYD88 NOCT NRDE2 NSUN2 PAIP1 PARN RBM24 RBM47 RNH1 SRSF1 TARDBP TENT5A THRAP3 TIRAP TRAF2 TRAF5 TRDMT1 VIP YBX1 ZC3H14

Identifier: GO:0043489
Parent terms: is a regulation of RNA stability; is a negative regulation of RNA catabolic process
Child terms with annotated genes: tRNA stabilization (3); mRNA stabilization (43); telomerase RNA stabilization (4)
